# spinal cord

Organism: Homo sapiens
Source: miEAA, TissueAtlas mature

microRNAs (878):
hsa-let-7a-5p, hsa-let-7b-3p, hsa-let-7b-5p, hsa-let-7c-5p, hsa-let-7d-5p, hsa-let-7e-5p, hsa-let-7f-1-3p, hsa-let-7f-5p, hsa-let-7g-5p, hsa-let-7i-3p, hsa-let-7i-5p, hsa-miR-1-3p, hsa-miR-100-5p, hsa-miR-101-3p, hsa-miR-101-5p, hsa-miR-103a-3p, hsa-miR-106b-5p, hsa-miR-107, hsa-miR-10a-5p, hsa-miR-10b-3p, hsa-miR-10b-5p, hsa-miR-1180-3p, hsa-miR-1181, hsa-miR-1182, hsa-miR-1183,
hsa-miR-1185-1-3p, hsa-miR-1185-2-3p, hsa-miR-1185-5p, hsa-miR-1202, hsa-miR-1203, hsa-miR-1207-3p, hsa-miR-1207-5p, hsa-miR-1208, hsa-miR-122-5p, hsa-miR-1224-5p, hsa-miR-1225-5p, hsa-miR-1226-5p, hsa-miR-1227-5p, hsa-miR-1228-3p, hsa-miR-1228-5p, hsa-miR-1229-5p, hsa-miR-122b-3p, hsa-miR-1233-5p, hsa-miR-1234-3p, hsa-miR-1236-5p, hsa-miR-1237-3p, hsa-miR-1237-5p, hsa-miR-1238-3p, hsa-miR-1238-5p, hsa-miR-124-3p,
hsa-miR-124-5p, hsa-miR-1246, hsa-miR-1247-3p, hsa-miR-1249-3p, hsa-miR-1250-5p, hsa-miR-1258, hsa-miR-125a-3p, hsa-miR-125a-5p, hsa-miR-125b-1-3p, hsa-miR-125b-2-3p, hsa-miR-125b-5p, hsa-miR-126-3p, hsa-miR-126-5p, hsa-miR-1260a, hsa-miR-1260b, hsa-miR-1261, hsa-miR-1268a, hsa-miR-1268b, hsa-miR-127-3p, hsa-miR-127-5p, hsa-miR-1271-5p, hsa-miR-1273c, hsa-miR-1275, hsa-miR-1276, hsa-miR-128-3p,
hsa-miR-1281, hsa-miR-1285-3p, hsa-miR-1285-5p, hsa-miR-1287-5p, hsa-miR-1288-3p, hsa-miR-129-1-3p, hsa-miR-129-2-3p, hsa-miR-129-5p, hsa-miR-1290, hsa-miR-1291, hsa-miR-1295b-3p, hsa-miR-1296-5p, hsa-miR-1299, hsa-miR-1301-3p, hsa-miR-1303, hsa-miR-1304-3p, hsa-miR-1305, hsa-miR-1306-3p, hsa-miR-1307-3p, hsa-miR-1307-5p, hsa-miR-130a-3p, hsa-miR-130b-3p, hsa-miR-132-3p, hsa-miR-132-5p, hsa-miR-1321,
hsa-miR-1323, hsa-miR-133a-3p, hsa-miR-133b, hsa-miR-134-5p, hsa-miR-135a-3p, hsa-miR-135a-5p, hsa-miR-135b-5p, hsa-miR-136-3p, hsa-miR-136-5p, hsa-miR-137-3p, hsa-miR-138-2-3p, hsa-miR-138-5p, hsa-miR-139-3p, hsa-miR-139-5p, hsa-miR-140-3p, hsa-miR-140-5p, hsa-miR-141-3p, hsa-miR-142-3p, hsa-miR-142-5p, hsa-miR-143-3p, hsa-miR-144-3p, hsa-miR-144-5p, hsa-miR-145-3p, hsa-miR-145-5p, hsa-miR-1469,
hsa-miR-146a-5p, hsa-miR-146b-5p, hsa-miR-1470, hsa-miR-1471, hsa-miR-148a-3p, hsa-miR-148b-3p, hsa-miR-148b-5p, hsa-miR-149-3p, hsa-miR-149-5p, hsa-miR-150-3p, hsa-miR-150-5p, hsa-miR-151a-3p, hsa-miR-151a-5p, hsa-miR-151b, hsa-miR-152-3p, hsa-miR-153-3p, hsa-miR-1539, hsa-miR-154-3p, hsa-miR-154-5p, hsa-miR-155-5p, hsa-miR-1587, hsa-miR-15a-5p, hsa-miR-15b-5p, hsa-miR-16-5p, hsa-miR-17-3p,
hsa-miR-17-5p, hsa-miR-181a-2-3p, hsa-miR-181a-3p, hsa-miR-181a-5p, hsa-miR-181b-5p, hsa-miR-181c-3p, hsa-miR-181c-5p, hsa-miR-181d-5p, hsa-miR-1825, hsa-miR-183-5p, hsa-miR-184, hsa-miR-185-5p, hsa-miR-186-5p, hsa-miR-187-5p, hsa-miR-188-5p, hsa-miR-18a-5p, hsa-miR-18b-3p, hsa-miR-1909-5p, hsa-miR-191-3p, hsa-miR-1914-3p, hsa-miR-1915-3p, hsa-miR-192-5p, hsa-miR-193a-3p, hsa-miR-193a-5p, hsa-miR-193b-3p,
hsa-miR-193b-5p, hsa-miR-194-5p, hsa-miR-195-3p, hsa-miR-195-5p, hsa-miR-196a-5p, hsa-miR-196b-5p, hsa-miR-197-3p, hsa-miR-197-5p, hsa-miR-1972, hsa-miR-1973, hsa-miR-198, hsa-miR-199a-3p, hsa-miR-199a-5p, hsa-miR-199b-5p, hsa-miR-19a-3p, hsa-miR-19b-3p, hsa-miR-200a-5p, hsa-miR-200b-5p, hsa-miR-202-3p, hsa-miR-204-3p, hsa-miR-204-5p, hsa-miR-205-3p, hsa-miR-206, hsa-miR-208b-3p, hsa-miR-20a-5p,
hsa-miR-20b-5p, hsa-miR-21-3p, hsa-miR-21-5p, hsa-miR-210-3p, hsa-miR-211-3p, hsa-miR-211-5p, hsa-miR-2114-3p, hsa-miR-2116-3p, hsa-miR-2117, hsa-miR-212-3p, hsa-miR-214-3p, hsa-miR-215-5p, hsa-miR-218-5p, hsa-miR-219a-2-3p, hsa-miR-219a-5p, hsa-miR-22-3p, hsa-miR-22-5p, hsa-miR-221-3p, hsa-miR-222-3p, hsa-miR-223-3p, hsa-miR-2276-3p, hsa-miR-2277-3p, hsa-miR-2278, hsa-miR-2392, hsa-miR-23a-3p,
hsa-miR-23a-5p, hsa-miR-23b-3p, hsa-miR-23c, hsa-miR-24-1-5p, hsa-miR-24-3p, hsa-miR-2467-3p, hsa-miR-25-3p, hsa-miR-26a-5p, hsa-miR-26b-5p, hsa-miR-27a-3p, hsa-miR-27b-3p, hsa-miR-28-5p, hsa-miR-2861, hsa-miR-296-5p, hsa-miR-298, hsa-miR-299-3p, hsa-miR-299-5p, hsa-miR-29a-3p, hsa-miR-29b-3p, hsa-miR-29c-3p, hsa-miR-29c-5p, hsa-miR-301a-3p, hsa-miR-3064-5p, hsa-miR-30a-3p, hsa-miR-30a-5p,
hsa-miR-30b-3p, hsa-miR-30b-5p, hsa-miR-30c-1-3p, hsa-miR-30c-2-3p, hsa-miR-30c-5p, hsa-miR-30d-5p, hsa-miR-30e-3p, hsa-miR-30e-5p, hsa-miR-31-3p, hsa-miR-31-5p, hsa-miR-3120-3p, hsa-miR-3121-3p, hsa-miR-3124-5p, hsa-miR-3125, hsa-miR-3127-5p, hsa-miR-3130-3p, hsa-miR-3131, hsa-miR-3132, hsa-miR-3135b, hsa-miR-3137, hsa-miR-3138, hsa-miR-3141, hsa-miR-3146, hsa-miR-3147, hsa-miR-3148,
hsa-miR-3149, hsa-miR-3150b-5p, hsa-miR-3151-5p, hsa-miR-3154, hsa-miR-3155a, hsa-miR-3155b, hsa-miR-3156-5p, hsa-miR-3158-3p, hsa-miR-3158-5p, hsa-miR-3161, hsa-miR-3162-3p, hsa-miR-3162-5p, hsa-miR-3163, hsa-miR-3164, hsa-miR-3173-3p, hsa-miR-3174, hsa-miR-3176, hsa-miR-3177-3p, hsa-miR-3177-5p, hsa-miR-3180-3p, hsa-miR-3180-5p, hsa-miR-3182, hsa-miR-3184-3p, hsa-miR-3185, hsa-miR-3186-3p,
hsa-miR-3187-5p, hsa-miR-3188, hsa-miR-3189-3p, hsa-miR-3190-3p, hsa-miR-3193, hsa-miR-3194-5p, hsa-miR-3195, hsa-miR-3196, hsa-miR-3198, hsa-miR-32-3p, hsa-miR-32-5p, hsa-miR-3200-3p, hsa-miR-3202, hsa-miR-320a-3p, hsa-miR-320b, hsa-miR-320c, hsa-miR-320d, hsa-miR-320e, hsa-miR-323a-3p, hsa-miR-324-3p, hsa-miR-324-5p, hsa-miR-326, hsa-miR-328-3p, hsa-miR-329-3p, hsa-miR-330-3p,
hsa-miR-331-3p, hsa-miR-335-5p, hsa-miR-337-3p, hsa-miR-337-5p, hsa-miR-338-3p, hsa-miR-338-5p, hsa-miR-339-3p, hsa-miR-339-5p, hsa-miR-33a-5p, hsa-miR-33b-3p, hsa-miR-340-3p, hsa-miR-340-5p, hsa-miR-342-3p, hsa-miR-342-5p, hsa-miR-345-3p, hsa-miR-345-5p, hsa-miR-34a-3p, hsa-miR-34a-5p, hsa-miR-34b-5p, hsa-miR-34c-3p, hsa-miR-34c-5p, hsa-miR-3605-5p, hsa-miR-361-3p, hsa-miR-361-5p, hsa-miR-3610,
hsa-miR-3614-5p, hsa-miR-3615, hsa-miR-3616-3p, hsa-miR-362-3p, hsa-miR-362-5p, hsa-miR-3620-3p, hsa-miR-3620-5p, hsa-miR-3621, hsa-miR-3622a-5p, hsa-miR-3622b-5p, hsa-miR-363-3p, hsa-miR-3646, hsa-miR-3648, hsa-miR-3651, hsa-miR-3652, hsa-miR-3654, hsa-miR-3659, hsa-miR-365a-3p, hsa-miR-365a-5p, hsa-miR-365b-5p, hsa-miR-3660, hsa-miR-3663-3p, hsa-miR-3663-5p, hsa-miR-3665, hsa-miR-3667-5p,
hsa-miR-3675-3p, hsa-miR-3679-3p, hsa-miR-3679-5p, hsa-miR-3680-3p, hsa-miR-3682-3p, hsa-miR-3689f, hsa-miR-369-5p, hsa-miR-3692-5p, hsa-miR-370-3p, hsa-miR-3713, hsa-miR-371a-5p, hsa-miR-371b-5p, hsa-miR-373-5p, hsa-miR-374a-5p, hsa-miR-374b-5p, hsa-miR-374c-5p, hsa-miR-376a-3p, hsa-miR-376a-5p, hsa-miR-376b-3p, hsa-miR-376c-3p, hsa-miR-377-3p, hsa-miR-378a-3p, hsa-miR-378b, hsa-miR-378c, hsa-miR-378d,
hsa-miR-378e, hsa-miR-378f, hsa-miR-378g, hsa-miR-378i, hsa-miR-378j, hsa-miR-379-5p, hsa-miR-381-3p, hsa-miR-382-5p, hsa-miR-383-5p, hsa-miR-3907, hsa-miR-3911, hsa-miR-3917, hsa-miR-3918, hsa-miR-3925-5p, hsa-miR-3926, hsa-miR-3934-3p, hsa-miR-3934-5p, hsa-miR-3935, hsa-miR-3937, hsa-miR-3940-5p, hsa-miR-3945, hsa-miR-3960, hsa-miR-3972, hsa-miR-3976, hsa-miR-409-3p,
hsa-miR-410-3p, hsa-miR-411-5p, hsa-miR-421, hsa-miR-422a, hsa-miR-423-3p, hsa-miR-423-5p, hsa-miR-424-3p, hsa-miR-424-5p, hsa-miR-425-3p, hsa-miR-425-5p, hsa-miR-4251, hsa-miR-4253, hsa-miR-4254, hsa-miR-4257, hsa-miR-4259, hsa-miR-4260, hsa-miR-4261, hsa-miR-4267, hsa-miR-4269, hsa-miR-4270, hsa-miR-4271, hsa-miR-4274, hsa-miR-4280, hsa-miR-4281, hsa-miR-4284,
hsa-miR-4286, hsa-miR-4290, hsa-miR-4291, hsa-miR-4294, hsa-miR-4296, hsa-miR-4298, hsa-miR-4299, hsa-miR-4300, hsa-miR-4303, hsa-miR-4304, hsa-miR-4306, hsa-miR-431-5p, hsa-miR-4310, hsa-miR-4311, hsa-miR-4312, hsa-miR-4313, hsa-miR-4314, hsa-miR-4317, hsa-miR-432-5p, hsa-miR-4322, hsa-miR-4323, hsa-miR-4324, hsa-miR-4327, hsa-miR-4418, hsa-miR-4421,
hsa-miR-4422, hsa-miR-4428, hsa-miR-4429, hsa-miR-4430, hsa-miR-4433a-3p, hsa-miR-4433a-5p, hsa-miR-4436a, hsa-miR-4436b-3p, hsa-miR-4436b-5p, hsa-miR-4440, hsa-miR-4441, hsa-miR-4442, hsa-miR-4443, hsa-miR-4444, hsa-miR-4446-3p, hsa-miR-4447, hsa-miR-4449, hsa-miR-4450, hsa-miR-4451, hsa-miR-4455, hsa-miR-4458, hsa-miR-4462, hsa-miR-4463, hsa-miR-4465, hsa-miR-4466,
hsa-miR-4468, hsa-miR-4470, hsa-miR-4472, hsa-miR-4476, hsa-miR-4478, hsa-miR-4481, hsa-miR-4482-3p, hsa-miR-4483, hsa-miR-4484, hsa-miR-4485-3p, hsa-miR-4486, hsa-miR-4487, hsa-miR-4488, hsa-miR-4489, hsa-miR-4494, hsa-miR-4496, hsa-miR-4497, hsa-miR-4498, hsa-miR-4499, hsa-miR-449b-3p, hsa-miR-4502, hsa-miR-4505, hsa-miR-4506, hsa-miR-4507, hsa-miR-4508,
hsa-miR-4513, hsa-miR-4514, hsa-miR-4515, hsa-miR-4516, hsa-miR-4519, hsa-miR-451a, hsa-miR-451b, hsa-miR-452-5p, hsa-miR-4522, hsa-miR-4526, hsa-miR-4530, hsa-miR-4531, hsa-miR-4534, hsa-miR-4535, hsa-miR-4538, hsa-miR-4539, hsa-miR-454-3p, hsa-miR-455-3p, hsa-miR-455-5p, hsa-miR-4632-5p, hsa-miR-4633-5p, hsa-miR-4634, hsa-miR-4636, hsa-miR-4638-5p, hsa-miR-4640-3p,
hsa-miR-4640-5p, hsa-miR-4644, hsa-miR-4646-3p, hsa-miR-4646-5p, hsa-miR-4647, hsa-miR-4648, hsa-miR-4649-3p, hsa-miR-4651, hsa-miR-4652-3p, hsa-miR-4653-3p, hsa-miR-4654, hsa-miR-4655-3p, hsa-miR-4655-5p, hsa-miR-4656, hsa-miR-4657, hsa-miR-4659a-3p, hsa-miR-4660, hsa-miR-4664-3p, hsa-miR-4665-3p, hsa-miR-4665-5p, hsa-miR-4666b, hsa-miR-4667-3p, hsa-miR-4667-5p, hsa-miR-4668-5p, hsa-miR-4669,
hsa-miR-4672, hsa-miR-4673, hsa-miR-4676-5p, hsa-miR-4681, hsa-miR-4682, hsa-miR-4685-5p, hsa-miR-4687-3p, hsa-miR-4688, hsa-miR-4689, hsa-miR-4690-5p, hsa-miR-4695-5p, hsa-miR-4697-3p, hsa-miR-4697-5p, hsa-miR-4698, hsa-miR-4701-3p, hsa-miR-4701-5p, hsa-miR-4707-5p, hsa-miR-4710, hsa-miR-4713-3p, hsa-miR-4716-3p, hsa-miR-4716-5p, hsa-miR-4717-3p, hsa-miR-4721, hsa-miR-4725-3p, hsa-miR-4725-5p,
hsa-miR-4726-5p, hsa-miR-4727-3p, hsa-miR-4728-3p, hsa-miR-4728-5p, hsa-miR-4730, hsa-miR-4731-3p, hsa-miR-4732-5p, hsa-miR-4733-5p, hsa-miR-4734, hsa-miR-4737, hsa-miR-4738-3p, hsa-miR-4739, hsa-miR-4740-5p, hsa-miR-4741, hsa-miR-4743-5p, hsa-miR-4745-5p, hsa-miR-4746-3p, hsa-miR-4746-5p, hsa-miR-4748, hsa-miR-4749-3p, hsa-miR-4749-5p, hsa-miR-4750-5p, hsa-miR-4753-5p, hsa-miR-4755-3p, hsa-miR-4758-3p,
hsa-miR-4758-5p, hsa-miR-4763-3p, hsa-miR-4767, hsa-miR-4768-3p, hsa-miR-4769-3p, hsa-miR-4769-5p, hsa-miR-4773, hsa-miR-4776-5p, hsa-miR-4778-5p, hsa-miR-4783-3p, hsa-miR-4784, hsa-miR-4785, hsa-miR-4787-3p, hsa-miR-4787-5p, hsa-miR-4788, hsa-miR-4793-3p, hsa-miR-4793-5p, hsa-miR-4800-5p, hsa-miR-483-3p, hsa-miR-483-5p, hsa-miR-484, hsa-miR-485-3p, hsa-miR-486-5p, hsa-miR-487a-3p, hsa-miR-487b-3p,
hsa-miR-488-3p, hsa-miR-490-3p, hsa-miR-490-5p, hsa-miR-491-3p, hsa-miR-492, hsa-miR-493-3p, hsa-miR-494-3p, hsa-miR-495-3p, hsa-miR-497-5p, hsa-miR-498-5p, hsa-miR-499a-5p, hsa-miR-5001-5p, hsa-miR-5003-3p, hsa-miR-5003-5p, hsa-miR-5006-5p, hsa-miR-5008-5p, hsa-miR-500a-3p, hsa-miR-500a-5p, hsa-miR-500b-5p, hsa-miR-501-3p, hsa-miR-501-5p, hsa-miR-5010-3p, hsa-miR-5010-5p, hsa-miR-502-3p, hsa-miR-505-3p,
hsa-miR-508-5p, hsa-miR-5088-5p, hsa-miR-509-5p, hsa-miR-5090, hsa-miR-5093, hsa-miR-510-5p, hsa-miR-5100, hsa-miR-512-3p, hsa-miR-513a-5p, hsa-miR-513b-5p, hsa-miR-513c-5p, hsa-miR-514b-5p, hsa-miR-516a-5p, hsa-miR-516b-5p, hsa-miR-5187-5p, hsa-miR-5189-5p, hsa-miR-518a-5p, hsa-miR-518c-5p, hsa-miR-518e-5p, hsa-miR-5190, hsa-miR-5194, hsa-miR-5195-3p, hsa-miR-5195-5p, hsa-miR-5196-3p, hsa-miR-5196-5p,
hsa-miR-519e-5p, hsa-miR-520d-3p, hsa-miR-520e-3p, hsa-miR-525-5p, hsa-miR-526b-5p, hsa-miR-532-3p, hsa-miR-532-5p, hsa-miR-539-5p, hsa-miR-542-5p, hsa-miR-543, hsa-miR-548ae-3p, hsa-miR-548ai, hsa-miR-548aj-3p, hsa-miR-548ap-3p, hsa-miR-548c-3p, hsa-miR-548f-3p, hsa-miR-548q, hsa-miR-548x-3p, hsa-miR-550a-3-5p, hsa-miR-550a-3p, hsa-miR-550a-5p, hsa-miR-550b-2-5p, hsa-miR-551b-3p, hsa-miR-551b-5p, hsa-miR-557,
hsa-miR-5571-5p, hsa-miR-5572, hsa-miR-5580-3p, hsa-miR-5581-5p, hsa-miR-5584-5p, hsa-miR-5585-3p, hsa-miR-5591-3p, hsa-miR-564, hsa-miR-5684, hsa-miR-5696, hsa-miR-5703, hsa-miR-5708, hsa-miR-572, hsa-miR-5739, hsa-miR-574-3p, hsa-miR-574-5p, hsa-miR-575, hsa-miR-577, hsa-miR-5787, hsa-miR-582-5p, hsa-miR-583, hsa-miR-584-5p, hsa-miR-590-5p, hsa-miR-595, hsa-miR-598-3p,
hsa-miR-601, hsa-miR-602, hsa-miR-605-5p, hsa-miR-6068, hsa-miR-6069, hsa-miR-6073, hsa-miR-6074, hsa-miR-6075, hsa-miR-6076, hsa-miR-6081, hsa-miR-6083, hsa-miR-6084, hsa-miR-6085, hsa-miR-6086, hsa-miR-6088, hsa-miR-6089, hsa-miR-6090, hsa-miR-610, hsa-miR-6124, hsa-miR-6125, hsa-miR-6126, hsa-miR-6127, hsa-miR-6129, hsa-miR-6130, hsa-miR-6131,
hsa-miR-6132, hsa-miR-6133, hsa-miR-6134, hsa-miR-6165, hsa-miR-617, hsa-miR-622, hsa-miR-623, hsa-miR-625-3p, hsa-miR-625-5p, hsa-miR-628-3p, hsa-miR-628-5p, hsa-miR-629-3p, hsa-miR-630, hsa-miR-631, hsa-miR-634, hsa-miR-636, hsa-miR-638, hsa-miR-642a-3p, hsa-miR-642b-3p, hsa-miR-648, hsa-miR-650, hsa-miR-6500-3p, hsa-miR-6500-5p, hsa-miR-6503-3p, hsa-miR-6507-3p,
hsa-miR-6507-5p, hsa-miR-6508-5p, hsa-miR-6509-5p, hsa-miR-6510-5p, hsa-miR-6511a-5p, hsa-miR-6511b-3p, hsa-miR-6511b-5p, hsa-miR-6512-5p, hsa-miR-6515-3p, hsa-miR-6515-5p, hsa-miR-652-3p, hsa-miR-652-5p, hsa-miR-654-3p, hsa-miR-654-5p, hsa-miR-656-3p, hsa-miR-658, hsa-miR-659-3p, hsa-miR-660-5p, hsa-miR-662, hsa-miR-663a, hsa-miR-663b, hsa-miR-664a-3p, hsa-miR-664a-5p, hsa-miR-664b-3p, hsa-miR-664b-5p,
hsa-miR-665, hsa-miR-670-5p, hsa-miR-671-5p, hsa-miR-6716-3p, hsa-miR-6716-5p, hsa-miR-6717-5p, hsa-miR-6718-5p, hsa-miR-6722-3p, hsa-miR-6722-5p, hsa-miR-6724-5p, hsa-miR-675-3p, hsa-miR-7-1-3p, hsa-miR-7-5p, hsa-miR-708-5p, hsa-miR-711, hsa-miR-718, hsa-miR-744-3p, hsa-miR-744-5p, hsa-miR-758-3p, hsa-miR-758-5p, hsa-miR-760, hsa-miR-762, hsa-miR-765, hsa-miR-766-3p, hsa-miR-769-3p,
hsa-miR-769-5p, hsa-miR-770-5p, hsa-miR-873-5p, hsa-miR-874-3p, hsa-miR-877-5p, hsa-miR-885-3p, hsa-miR-885-5p, hsa-miR-887-3p, hsa-miR-892c-3p, hsa-miR-9-3p, hsa-miR-9-5p, hsa-miR-921, hsa-miR-92a-3p, hsa-miR-93-5p, hsa-miR-933, hsa-miR-934, hsa-miR-936, hsa-miR-937-5p, hsa-miR-939-5p, hsa-miR-940, hsa-miR-95-3p, hsa-miR-96-5p, hsa-miR-98-3p, hsa-miR-98-5p, hsa-miR-99a-3p,
hsa-miR-99a-5p, hsa-miR-99b-3p, hsa-miR-99b-5p
